# CTD-2530H12.2

Organism: Homo sapiens
Source: miEAA, NPInter mature

microRNAs (1):
hsa-miR-106a-3p
